microRNA set: WP29 Notch Signaling Pathway
Species: Mus musculus
Database: miEAA, miRWalk Pathways mature

microRNAs (25):
mmu-miR-149-5p mmu-miR-206-3p mmu-miR-23b-3p mmu-miR-219a-5p mmu-miR-150-5p mmu-miR-146a-5p mmu-miR-298-5p mmu-miR-15a-5p mmu-miR-9-5p mmu-miR-351-5p mmu-miR-34a-5p mmu-miR-125b-5p mmu-miR-26a-5p mmu-miR-324-3p mmu-miR-184-3p mmu-let-7b-5p mmu-miR-16-5p mmu-miR-124-3p mmu-miR-19b-3p mmu-miR-34b-5p mmu-mir-483 mmu-miR-17-5p mmu-miR-7b-5p mmu-miR-340-5p mmu-miR-181a-5p
